Organism: Danio rerio
Source: Gene Ontology annotations
Aspect: biological process
Evidence codes: IBA biological aspect of ancestor

Genes annotated directly (1):
- tacc1 (transforming, acidic coiled-coil containing protein 1): involved in, IBA

GO term: astral microtubule organization
A process that is carried out at the cellular level which results in the assembly, arrangement of constituent parts, or disassembly of astral microtubules, any of the spindle microtubules that radiate in all directions from the spindle poles.
Identifier: GO:0030953
Synonyms: astral microtubule organisation
Parent terms: is a spindle organization; is a cytoplasmic microtubule organization
